Organism: Mus musculus
Source: MSigDB 2026.2.Mm, GO biological process

Members (900):
1700009N14Rik, 1700017N19Rik, Aacs, Abat, Abca1, Abca12, Abca13, Abca2, Abcb10, Abcb1a, Abcb1b, Abcb6, Abcb9, Abcc1, Abcc2, Abcc4, Abcc5, Abcc6, Abcc8, Abcd1, Abcd4, Abcg1, Abcg2, Abcg3, Ace2,
Acsl4, Actb, Acvr1c, Acvr2b, Ada, Adcy10, Adcy5, Adcy8, Adcyap1, Adora1, Adora2a, Adora2b, Adora3, Adra2a, Adra2c, Afg3l2, Agt, Agtr2, Aimp1, Akap8l, Alb, Aldoa, Alkbh5, Alox5, Alyref,
Alyref2, Alyreffm1, Alyreffm10, Alyreffm3, Amn, Amn1, Ank, Anxa1, Anxa5, Apba1, Apln, Aqp1, Aqp3, Aqp6, Aqp7, Aqp8, Aqp9, Arc, Arg1, Arg2, Arhgef11, Arhgef7, Arl2, Arl6ip1, Arl6ip5,
Arrb1, Atg7, Atp11a, Atp11c, Atp13a2, Atp13a3, Atp13a4, Atp13a5, Atp2a1, Atp8a1, Atp8a2, Atp8b1, AU018091, Avp, Avpr1a, Avpr1b, Azin1, Azin2, Bad, Baiap3, Bdnf, Best1, Bglap2, Birc5, Blk,
Bmal1, Borcs5, Brsk2, Btk, C1qtnf12, C2cd2l, Cacna1a, Cacna1c, Cacna1d, Cacna1e, Cacna2d1, Cacnb4, Cacng4, Cadps, Calhm1, Calhm2, Calhm3, Calhm6, Camk2n1, Camp, Capn10, Car2, Cartpt, Casc3, Cask,
Casr, Cblif, Ccdc186, Cck, Cckar, Cckbr, Ccl5, Ccn3, Cd300a, Cd320, Cd38, Cd47, Cdh17, Cdk16, Cela2a, Cert1, Cga, Chd7, Chga, Chrm5, Chrna3, Chrna4, Chrna6, Chrna7, Chrnb2,
Chtop, Ckap5, Clcf1, Cln3, Cln8, Clock, Cltrn, Cnr1, Comt, Cpe, Cpeb1, Cplx1, Cplx3, Cpsf6, Cpt1a, Cptp, Crh, Crhbp, Crhr1, Crhr2, Csf2, Ctns, Cubn, Cxcl12, Cyb5r4,
Ddc, Ddx19a, Ddx25, Ddx39a, Ddx39b, Dgat1, Dhx9, Dio2, Doc2b, Dpysl2, Drd2, Drd3, Dtnbp1, Dynll1, Ecrg4, Edn1, Edn3, Ednra, Efna5, Egfr, Eif4a3, Eif4a3l1, Eif4a3l2, Eif4e, Eipr1,
Ensa, Entpd1, Eny2, Epg5, Epha5, Epm2a, Exoc3l, Fam3a, Fam3b, Fam3d, Fcer1a, Fcer1g, Fcgr3, Fev, Ffar1, Ffar2, Ffar3, Ffar4, Fga, Fgb, Fgg, Fkbp1b, Flvcr1, Flvcr2, Fmr1,
Folr1, Folr2, Foxa2, Foxo1, Fshb, Fshr, Fto, Fxr1, Fxr2, Fyttd1, G6pc2, Gabbr1, Gcg, Gck, Gdnf, Gfap, Ghrh, Ghrhr, Ghrl, Ghsr, Gip, Gipc1, Gipr, Gja1, Gjb1,
Gle1, Glp1r, Glrx, Gltp, Gltpd2, Glud1, Glul, Gm28040, Gnao1, Gnas, Gnat1, Gnat2, Gnaz, Gper1, Gpld1, Gpm6b, Gpr119, Gpr27, Gpr39, Gpr68, Gprc6a, Grik1, Grin2b, Grk2, Grm1,
Grm2, Grm5, Grm7, Grp, Hadh, Hc, Hcfc1, Hcn2, Hdac1, Hfe, Hhex, Hif1a, Hmga1, Hmga2, Hmgcr, Hmgn3, Hnf1a, Hnf1b, Hnf4a, Hnrnpa2b1, Hnrnpa3, Homer2, Hpx, Hrh3, Htr1a,
Htr1b, Htr2a, Htr2c, Htr6, Htr7, Htt, Ifng, Ighe, Il10, Il10ra, Il1b, Il1rn, Il6, Ildr1, Ildr2, Inhbb, Irs1, Irs2, Isl1, Itgb1, Itgb3, Itsn1, Iws1, Jagn1, Jak2,
Kalrn, Kcna2, Kcnb1, Kcnj10, Kcnj11, Kcnj6, Kcnj8, Kcnk1, Kcnk16, Kcnk2, Kcnq1, Khdrbs1, Kif5b, Kif5c, Klf7, Kmo, Kpna4, Kpnb1, Lep, Lepr, Lgals3, Lif, Llgl2, Lmbrd1, Lrp1,
Lrp2, Lrp5, Lrrc8a, Lrrc8b, Lrrc8c, Lrrc8d, Lrrc8e, Ly6e, Lyn, Madd, Mafa, Magoh, Magohb, Maob, Map4k4, Mapk15, Mapt, Mc4r, Mcm3ap, Mcu, Mettl1, Mettl14, Mettl3, Mfsd1, Mfsd12,
Mgst1, Midn, Mir130a, Mir200a, Mir410, Mlxipl, Mpc2, Mrgpre, Mrpl18, Mtnr1a, Mtnr1b, Mttp, Mup1, Mup11, Mup2, Mup3, Mup4, Mup5, Myh9, Myo5a, Myo6, Myrip, Myt1, Nadk, Nat3,
Nat8l, Ncbp1, Ncbp2, Ncbp3, Ncoa6, Ndufaf2, Neurod1, Nf1, Nfe2l1, Nfkbie, Nherf1, Nisch, Nkx6-1, Nlgn2, Nmu, Nmur1, Nnat, Nos1, Nos2, Npff, Npy5r, Nr0b2, Nr1d1, Nr1h4, Nr3c1,
Nrde2, Nrxn1, Nsun2, Ntrk2, Ntsr1, Nucb2, Nup107, Nup133, Nup153, Nup155, Nup160, Nup188, Nup214, Nup62, Nup62cl, Nup85, Nup88, Nup93, Nup98, Nxf1, Nxf2, Nxf3, Nxf7, Nxt1, Nxt2,
Oaz1, Oaz2, Oaz3, Oga, Oprk1, Oprl1, Osbp, Oxct1, Oxt, Oxtr, P2rx1, P2rx7, P2ry1, P2ry12, Pabpn1, Pak1, Panx1, Park7, Pask, Pax8, Pcid2, Pck2, Pclo, Pcp4, Pde1c,
Pde3b, Pde4c, Pde8b, Pdx1, Peg10, Per2, Pex5l, Pfkfb1, Pfkfb2, Pfkl, Pfkm, Pgrmc2, Phax, Pianp, Pick1, Pim3, Pink1, Piwil4, Pla2g3, Pla2g6, Plcd1, Plekha8, Pltp, Pnoc, Pnpt1,
Poldip3, Pom121, Pom121l2, Pou2f2, Pou3f3, Ppard, Pparg, Ppp3ca, Ppp3cb, Prkaca, Prkcb, Prkcd, Prkce, Prkd1, Prkg1, Prkn, Psap, Psen1, Psmd9, Ptger2, Ptger3, Ptger4, Ptgs1, Ptgs2, Ptpmt1,
Ptpn11, Ptprn, Ptprn2, Qki, Rab11b, Rab11fip2, Rab11fip5, Rab1a, Rab3a, Rab3b, Rab3gap1, Rab44, Rab8b, Rac1, Rae1, Raf1, Ralbp1, Ran, Ranbp2, Rapgef4, Rasl10b, Rasl2-9, Rbm15b, Rbm33, Rbm4,
Rbm8a, Rbp4, Rest, Rftn1, Rftn2, Rfx3, Rfx6, Rgs2, Rgs4, Rhag, Rhbg, Rhcg, Rhd, Rims2, Rph3al, Rptor, Rtbdn, Rtn4, Sarnp, Scarb2, Scn4a, Sct, Sdhd, Sec14l1, Selenot,
Sem1, Septin2, Serp1, Setd2, Sfxn1, Sfxn2, Sfxn3, Sgpp1, Shoc2, Sidt1, Sidt2, Sirt1, Sirt3, Sirt4, Sirt6, Slbp, Slc11a1, Slc12a1, Slc12a2, Slc12a5, Slc13a3, Slc14a1, Slc14a2, Slc15a1, Slc15a2,
Slc15a3, Slc15a4, Slc16a1, Slc16a10, Slc16a12, Slc16a2, Slc16a6, Slc16a9, Slc17a1, Slc17a2, Slc17a3, Slc17a4, Slc17a6, Slc17a7, Slc17a8, Slc17a9, Slc18a1, Slc18a2, Slc18a3, Slc18b1, Slc19a1, Slc19a2, Slc19a3, Slc1a1, Slc1a2,
Slc1a3, Slc1a4, Slc1a5, Slc1a6, Slc1a7, Slc22a1, Slc22a12, Slc22a13, Slc22a14, Slc22a15, Slc22a16, Slc22a2, Slc22a21, Slc22a3, Slc22a4, Slc22a5, Slc22a8, Slc23a1, Slc23a3, Slc25a12, Slc25a13, Slc25a15, Slc25a16, Slc25a17, Slc25a18,
Slc25a19, Slc25a2, Slc25a20, Slc25a22, Slc25a23, Slc25a24, Slc25a25, Slc25a26, Slc25a29, Slc25a31, Slc25a32, Slc25a33, Slc25a36, Slc25a38, Slc25a39, Slc25a4, Slc25a40, Slc25a41, Slc25a42, Slc25a44, Slc25a45, Slc25a47, Slc25a48, Slc25a5, Slc25a51,
Slc25a53, Slc25a54, Slc26a6, Slc26a7, Slc27a1, Slc28a1, Slc28a2, Slc28a2b, Slc28a3, Slc29a1, Slc29a2, Slc29a3, Slc29a4, Slc2a2, Slc2a9, Slc30a8, Slc32a1, Slc33a1, Slc35a1, Slc35a2, Slc35a3, Slc35a4, Slc35a5, Slc35b1, Slc35b2,
Slc35b3, Slc35b4, Slc35c1, Slc35c2, Slc35d1, Slc35d2, Slc35d3, Slc35e3, Slc35f2, Slc35f3, Slc35f4, Slc35f5, Slc35g3, Slc36a1, Slc36a2, Slc36a3, Slc36a4, Slc38a1, Slc38a10, Slc38a11, Slc38a2, Slc38a3, Slc38a4, Slc38a5, Slc38a6,
Slc38a7, Slc38a8, Slc38a9, Slc3a1, Slc3a2, Slc43a1, Slc43a2, Slc43a3, Slc44a1, Slc44a2, Slc44a4, Slc44a5, Slc45a4, Slc46a1, Slc46a2, Slc47a1, Slc47a2, Slc48a1, Slc49a4, Slc52a2, Slc52a3, Slc5a6, Slc5a7, Slc5a8, Slc66a1,
Slc6a1, Slc6a11, Slc6a12, Slc6a13, Slc6a14, Slc6a15, Slc6a17, Slc6a19, Slc6a2, Slc6a20a, Slc6a20b, Slc6a3, Slc6a4, Slc6a5, Slc6a6, Slc6a7, Slc6a8, Slc6a9, Slc7a1, Slc7a10, Slc7a11, Slc7a12, Slc7a13, Slc7a14, Slc7a2,
Slc7a3, Slc7a4, Slc7a5, Slc7a6, Slc7a7, Slc7a8, Slc7a9, Slc8b1, Slc9a4, Slc9b2, Slco1b2, Slco2b1, Slco3a1, Slco5a1, Smad2, Smpd3, Snap23, Snap25, Snapin, Snca, Sncg, Snord32a, Snord33, Snord34, Snord35a,
Snupn, Snx19, Snx4, Sox4, Srebf1, Sri, Srrm3, Srsf3, Ssb, Sstr5, Stx1a, Stx4a, Stxbp1, Stxbp3, Stxbp4, Stxbp5l, Sv2a, Sybu, Syk, Syt1, Syt11, Syt13, Syt4, Syt7, Syt9,
Sytl4, Tacr2, Tardbp, Tbc1d1, Tcf7l2, Tcirg1, Tcn2, Tfap2b, Tfr2, Tgfbr2, Tgm2, Tgs1, Th, Thoc1, Thoc2, Thoc2l, Thoc3, Thoc5, Thoc6, Thoc7, Tiam1, Tm7sf3, Tmem237, Tmem241, Tmem30a,
Tmem30b, Tmem44, Tnf, Tnfsf11, Tomm20, Tomm20l, Tor1a, Tpr, Trh, Trpa1, Trpc4, Trpm2, Trpm4, Trpm5, Trpv1, Trpv4, Tspo2, Tst, Ttyh1, Ttyh2, Ttyh3, Tunar, Ube2q1, Ucn, Ucn3,
Ucp2, Umod, Upk3a, Uqcc2, Uts2, Vamp8, Vapa, Vgf, Vip, Vps54, Vsnl1, Wnk1, Xbp1, Xlr4a, Xlr4b, Xpo1, Xpo5, Xpot, Ybx1, Ythdc1, Ywhaz, Zbed6, Zc3h11a, Zfp36, Zfp36l1

Gene set: GOBP_NITROGEN_COMPOUND_TRANSPORT
nitrogen compound transport
Exact source: GO:0071705
